# Bell's palsy

Organism: Rattus norvegicus
Source: Alliance of Genome Resources disease annotations
Evidence codes: IEA electronic annotation

A facial paralysis resulting from dysfunction in the cranial nerve VII (facial nerve).

Associated genes (3):
- LOC100911252 (peptidyl-prolyl cis-trans isomerase A-like): marker via orthology, IEA based on PPIA (Hsa)
- Ppial4d (peptidylprolyl isomerase A (cyclophilin A)-like 4D): marker via orthology, IEA based on PPIA (Hsa)
- Ppia (peptidylprolyl isomerase A): marker via orthology, IEA based on PPIA (Hsa)

Identifier: DOID:12506
Synonyms: acute idiopathic facial neuropathy; acute inflammatory facial neuropathy; Bell's (facial) palsy; Bell's Palsies; Bell palsies; Bell palsy
Parent terms: is a facial paralysis; is a syndrome; is a Herpesviridae Infections
